# sodium:chloride symporter activity

Organism: Homo sapiens
Source: Gene Ontology annotations
Aspect: molecular function
Evidence codes: IDA direct assay; IEA electronic annotation; TAS traceable author statement

Enables the transfer of a solute or solutes from one side of a membrane to the other according to the reaction: Na+(out) + Cl-(out) = Na+(in) + Cl-(in).

Genes annotated directly (3):
- SLC12A3 (solute carrier family 12 member 3): enables, IDA (part of renal sodium ion absorption) PMID:18270262; IDA PMID:36351028; IDA PMID:36792826; TAS PMID:8528245; 2 more
- SLC6A1 (solute carrier family 6 member 1): enables, IDA (has target start location external side of plasma membrane; has target end location cytoplasmic side of plasma membrane) PMID:10973981
- SLC6A2 (solute carrier family 6 member 2): enables, IEA

Further genes annotated to more specific terms (12):
SLC12A1, SLC12A2, SLC18A1, SLC18A2, SLC22A1, SLC6A11, SLC6A12, SLC6A13, SLC6A3, SLC6A4, SLC6A6, SLC6A8

Identifier: GO:0015378
Parent terms: is a monoatomic anion:sodium symporter activity; is a chloride:monoatomic cation symporter activity
Child terms with annotated genes: dopamine:sodium symporter activity (3); gamma-aminobutyric acid:sodium:chloride symporter activity (6); norepinephrine:sodium symporter activity (3); serotonin:sodium:chloride symporter activity (3); sodium:potassium:chloride symporter activity (3); glycine betaine:sodium:chloride symporter activity (1); sodium:ammonium:chloride symporter activity (1)
